GO term: peroxisomal membrane
Species: Candida tropicalis MYA-3404
Database: Gene Ontology annotations
Description: The lipid bilayer surrounding a peroxisome.
Identifier: GO:0005778
Synonyms: peroxisome membrane
Parent terms: is a microbody membrane; part of peroxisome
Child terms with annotated genes: extrinsic component of intraperoxisomal membrane (1)
Aspect: cellular component
Evidence codes: IEA electronic annotation

Genes annotated directly (2):
- PEX1 (AAA family ATPase peroxin 1): located in, IEA
- PEX14 (Pex14p): located in, IEA

Further genes annotated to more specific terms (1):
- CTRG_04019 (uncharacterized protein)
